Organism: Mus musculus (genes given as human orthologs)
Source: Harmonizome dataset Allen Brain Atlas Adult Mouse Brain Tissue Gene Expression Profiles
Set type: tissue
Association: gene-tissue associations by differential expression of gene across tissues
Measurement: gene expression by in situ hybridization

High expression (830):
STIL, INTS12, SLC43A1, ZBED3, PPP1R2, RYR1, CACNA2D3, INTS10, C1QTNF7, OTOF, ARGLU1, SH3RF2, BTAF1, GPR83, PTTG1IP, ELAPOR1, SLC1A7, NDRG4, BCR, SPTBN4, ERLIN1, WNT2, HHIPL1, DNMBP, AREL1,
HFM1, RPS6KA3, CDC42EP3, FHIP2B, ELMOD1, CD3D, DSTYK, CA11, TMEM213, IL10RB, GDF1, PDE10A, PDE8B, LINGO3, RGS9, POLR3D, PCDHA6, AP1S1, DRD1, EFHC2, HIRIP3, NRP2, COX15, PRM3, SPATA6,
OSBPL8, HNRNPC, FILIP1, CCM2, WFS1, TRERF1, GPR149, STRN, LIPI, LTBR, TET2, TAC1, RPS6KA4, PCDHGA7, TRANK1, SLC30A2, PPP3R1, MRTFA, GPR152, ARL13B, RASGRP2, CACNA1H, SESN3, MYT1L, TMEM71,
PRR15L, PTGES, ITGB8, RXRG, PDZD8, TMEM88, INF2, SRPK1, NR2C2AP, TCF20, MRPS33, CDK19, ZC3H11D, TRRAP, GPBAR1, FLRT1, NDUFAF4, WDR37, DMRTB1, SLC26A5, CALR3, PITPNM2, CRYBG3, TESC, SLC22A1,
SIGLEC10, DNAJB4, CUX2, SMARCD3, ADAMTS9, WNK4, SMYD1, CYP11A1, CNFN, INHA, SLC29A3, MAP2K1, ADRA2C, FCHO1, SNX25, IRAK3, POLD1, CHRM4, SELE, ADGRL3, ZMYND8, TMTC1, FLRT3, ERBB4, TCF15,
IL2RG, CHTF8, GARIN1B, LENEP, SERTAD2, S100A5, LIME1, DRD3, SFPQ, LRRK2, PCDHGB3, RASD2, LZTS3, LHX9, MRO, ACTL7A, CREM, LRRTM3, SRCAP, ADCY5, HNRNPDL, PRSS46P, CYP3A7, CSMD3, KCNA5,
YLPM1, CHMP4C, SMIM8, PDE6A, DGKH, ACY1, MYO1B, SELPLG, MST1R, VRK2, GCAT, ANKRD11, NANOS1, DPY19L3, ARPC2, CWC27, LLPH, DHRS4, PIGA, ACTR3, PRCC, ZNF516, SPATA2L, VWA2, DEUP1,
PICK1, ZNF672, ZSWIM9, ARG2, LCN12, GNG7, RAD21, CNGA1, SNIP1, PAPOLA, ZFAT, HOXD3, SLC39A2, MRTFB, SSH2, AGPAT1, GUCY1A1, SRXN1, GSG1L, HEG1, HPS3, RBM34, B3GNT2, GPR6, ZNF827,
RGL1, UTP11, SLPI, PPP3CA, TSLIG1, SLC4A11, SFI1, IL27, SIPA1L1, SLC35G6, NDC1, AEBP2, ZNF770, VLDLR, SCN2B, TRPS1, ADORA2A, ITGA9, GDNF, PAPOLB, DDB2, GNAL, MCCC2, FKBP1A, CPA2,
EPOR, NQO1, CCDC59, RTBDN, CHD3, ACTC1, ZNRF1, H2AC4, PIWIL1, SPEG, UGT2B10, PARD3, PPP1R7, MZT1, GUCY2D, SMPD3, BAZ1A, EFHC1, GNRH1, SLC22A3, TEPSIN, TRIM26, ZSCAN12, SHANK2, GNB5,
PIK3C2B, RFLNB, RIOK1, PDYN, ITGAV, SUFU, ATP8A1, SMAD4, SNX3, ZSWIM6, ABLIM2, KIAA0232, CTSE, E2F3, SH2D5, ADD2, ZNF217, QSOX2, WDPCP, SUN2, CBR3, MSH3, UHRF1, NLGN1, OAF,
ANKS4B, OR10P1, MEIS3, NRARP, SGCE, GADL1, MRTO4, GPRIN3, PBLD, PTGR1, SYNGR4, UTRN, ATF1, RIC8B, SYTL5, PSMC3IP, DOCK3, WASF1, TCF21, TMOD1, NANP, GPR88, CABP5, KPNA7, FAM110B,
COMMD1, RPS6KL1, SYNDIG1L, FNBP4, MACC1, KCNJ4, TOMM70, LUC7L2, TIAM1, KCNIP2, GLCCI1, CHMP1B, SLC35E1, NAB2, SLC22A24, C6orf62, ROR2, RNF126, DEPP1, SH3GLB2, RALGPS2, NSG1, POLR1G, RNPEPL1, EPX,
RAB40B, OXCT1, BCL9L, KYNU, ATP2B2, ZNRF2, CA8, EPPIN, CCDC93, VPS37A, ACTN1, SOST, RBM26, IBTK, RIOK2, STXBP2, CCKAR, PRRG2, GABRD, HOXC8, INO80, MTERF1, ANK3, PDE7B, CRY2,
HAUS4, ATP6V0D2, OR1S1, BIK, ASPHD2, JAK2, ZFP41, DAB1, ZNF638, COQ10B, KPTN, SMURF2, TBC1D8, GRIPAP1, CEBPD, MCHR1, DOCK5, CCDC187, KCNE4, SPATA13, HPSE2, FCSK, TMEM164, TAFA3, NUP43,
PDE11A, CHST2, ETF1, CCRL2, WBP4, RARB, ROMO1, NTS, ZC3H11A, MAGEB16, STRIP2, AMD1, GAD2, PTPN23, TASP1, CRISP2, PPP1R18, CAPN9, AVEN, CNOT11, HACD2, CYRIA, FXN, TWF1, ARL11,
HEY1, DGAT2, HTR5A, SNTG2, HOXB1, PATJ, HSPB7, REM2, FYB1, VIL1, TCTN3, GCLC, SRPX, AKAP1, FAM50A, DDX17, LONP1, SRSF11, AZGP1, SERPINA9, DCAF13, LRRC2, OBP2B, NPM2, RAD17,
CMSS1, NETO1, GTF2E2, MEF2D, KDM5B, IFT56, CHMP2A, CPPED1, ATXN7L2, BANK1, CHAD, ZFAND3, GDF6, ADCY4, DNAJB11, TSHZ1, TMEM125, BFSP2, SHKBP1, CYP46A1, SLC31A2, COA8, SREK1, PALM, CDX1,
TNFRSF17, CHRM1, RHPN2, DCPH1, KIF18A, PTPN5, DBN1, ST8SIA3, SDHC, ARFRP1, MYF6, CACNG3, TSLIG3B, STAR, UPB1, TMCC3, BRAF, SPRED1, PPP2R2A, DDX5, MCM3AP, DPM1, JPH4, CLDN10, NFE2,
USP28, SNX11, LYSMD3, PSMD10, ZPR1, STK32C, CFAP96, RUNX3, GMEB2, CALN1, MRPL27, RPS6KA5, SLC25A26, CXCL13, LRRC8E, SGCA, KIF2C, RPS6KA2, ADGRB3, ANKRD60, HNRNPU, ZNF613, SMYD3, FBXL16, UBQLN4,
ZGPAT, CTU1, SEMA6B, APOF, AIFM1, PLEKHA5, IAPP, DRD2, FXYD4, JADE1, IPPK, PHYHIP, ALDH18A1, VRK1, RPAP2, NPM3, KPRP, ANKMY1, SLC25A27, PIRT, ARR3, GUSB, PHF12, AGK, FAM135A,
EPHA6, BRWD3, NRG2, RUNX1T1, XRCC1, HTR2A, TBC1D16, RABL3, CRACDL, ATL2, NPY1R, SYNGAP1, IER5L, CATSPERD, ARHGAP10, MEP1A, CROCC, ICOS, IGF2BP3, NAV2, ZNF335, KDM3A, MELTF, DHX40, GPR26,
RASGEF1A, NEK5, PEBP4, BCL11B, TMEM91, PDS5B, DOT1L, SPRY2, ECSIT, TMEM253, SMG5, POU3F4, PPP1CA, MALT1, SETD2, ABCG2, DPEP1, GABPB1, ATF7IP2, CCDC14, PCP4, AFG3L2, BAIAP2, ACAP3, SERPINA1,
LEFTY1, NT5DC2, SRD5A2, FIS1, VPS26B, PLAC1, IRF5, CD2, KDF1, SLC4A1, RUBCNL, CES5A, ASPN, LHX6, PPP2R2C, ANKLE1, ITGA5, TJP1, COX10, SHANK3, PPP2R5D, SLC16A2, DZIP1L, NAT8, PLXNA2,
GBP3, CNPY3, NADK2, GMDS, B4GALNT2, WDR13, GORASP1, SLC25A32, STK11IP, CDK4, SLAMF9, CCNB1, DMRT1, TSC22D1, NAPA, MC4R, RGS20, TMEM220, HABP4, FBXO8, SAMD12, RBM18, FAT3, PDE9A, GAS7,
DCLK2, MSL1, KDM8, LRPAP1, CFAP299, PPP1R9A, HNMT, CDHR3, SSBP2, SYN2, DCBLD1, QPCT, PHLDA1, GTF2H1, FASLG, GBP7, ERCC8, BCO1, PHF21A, CHRNA2, ARHGDIB, MN1, CAMK2B, SFTPD, SLX4,
YBX1, RNF8, HABP2, ELOVL4, GCNT3, FHIP1B, WSCD2, CNTD1, SALL1, GAPDHS, RHEBL1, PIWIL2, GNAI3, SH2B2, PAICS, ACTR2, MTA2, WNT8A, TET3, CCNC, TATDN2, PGM3, CDK7, FBXO36, ABHD2,
TBPL1, PMEPA1, MARK3, CEP89, CCDC182, PSMA7, PADI4, TMEM38B, LOC101929327, STK10, H2BC17, CDO1, POU2AF1, PLEKHF1, EID2B, FSAF1, EAF2, HMG20B, MPRIP, SLC2A13, TNRC18, SLTM, XKR6, GNB2, NFATC2,
ALG8, PLCG1, UNG, TIMM10B, AAR2, FBXW4, HHEX, FOXP3, PABPC1, LPAR2, WDR43, LMCD1, RPS13, TAF4, TPP1, RSPH4A, TUBGCP5, USP12, TEX46, RAD51AP1, DBP, FBF1, ERLIN2, FBXO32, PUM1,
GPR65, CELF2, MEIS2, SBSN, PNISR, MPHOSPH9, F2, C4orf50, CCDC106, EIF4EBP3, TCF23, ARFGEF1, SERTAD4, TNFAIP6, CARM1, MVP, CRABP2, HOXC10, TLR7, IGF2BP1, ATP1A1, SLC12A1, BTG3, CDT1, ANKS1B,
PHKA1, DLX6, F13B, PURB, SRSF7, LMBR1L, CCDC71L, DISC1, MATN1, SUGP2, MATK, DGKB, PELI1, SESN2, RWDD2B, MTHFD2, MRGPRX3, ASH1L, PPP1R16B, ROBO1, BCLAF1, ACAP2, MAF1, NUP214, IL21R,
RRAGD, TMA16, HNRNPM, CSTF3, DNAAF19, PLEKHG4, SPTLC1, PRRC2C, SLCO4A1, SPOP, HIP1R, CRTC1, PP2D1, EHD2, RGS7BP, STC1, CDHR5, TTYH1, LOC728763, KCNQ5, SPESP1, COL9A3, C1QC, ZNF750, PPP1R1A,
OTUD6A, PLCL2, PCDHGA9, COXFA4L3, TSPAN10, PARP2, ATP5MF-PTCD1, ARRDC2, ZFAND6, MAT2A, AKAP11, ZNF3, PTS, CMTM7, SH3BP4, DUOXA1, GRM7, NMUR1, GRIK5, FNDC9, JCAD, CDON, ITPA, ISL1, RNF223,
HGFAC, COMMD10, ZDHHC13, USB1, KRI1

Low expression (750):
SLC2A8, DDX3X, ZBTB42, NTRK3, RHBDL1, BOLA1, IFTAP, PIK3C2A, TUT4, RAB3D, SLC46A2, ANKH, UQCR11, ANLN, LAPTM4A, ZBTB4, MAGEH1, CRKL, SCNM1, CLK3, AIFM3, GLIS3, NSUN6, SDCBP, ATP10A,
KLHL22, CCT8, CLK1, PHKB, NAP1L3, AKTIP, TFAM, CMAS, PCDHGA2, BCAT1, SERPINA3, SLC22A15, HEXD, DES, SCARB2, WSB1, PSMA5, ATP6V1G2, GNAS, TRIM3, KIFAP3, SLC37A2, BACH2, PFDN2, PFKL,
SLC9A9, ITSN1, NPDC1, PSME3IP1, EDIL3, DAP3, MPDZ, PRDM5, CLEC1A, PLCE1, FAM161B, DYRK2, STARD4, GZMA, ANXA11, TMT1A, YWHAQ, EFNA5, CLEC11A, RUSF1, DMAC2L, PKDREJ, NARS1, NOL4, RIMOC1,
THY1, BCAP31, RAB44, IFT81, PID1, KCNJ6, TUBD1, KITLG, ACAD9, GPM6A, TMEM242, SYNJ2, PHYKPL, ATP6V1A, CHRNB3, TBCE, RRAGC, DSTN, TMEM59L, SEPTIN7, RAB5C, MARCHF11, ACSL6, ZEB2, CD93,
ELAVL1, KLC1, DCN, ERP44, SOX5, PGAP4, LSAMP, LTN1, GPRASP1, STARD5, CRLS1, ESS2, RBM11, EFTUD2, SELENON, ULBP1, FLT3, RABAC1, HES3, PEX5L, HDX, FEZF1, DDX19A, FXYD5, THBS4,
CACNA1G, RPP25, CYBC1, HOXD13, LRRC36, SDHA, VAPB, USP53, RWDD2A, PCNA, NEO1, CAPNS1, DOCK9, PREP, ODF2, CXorf65, GRIK1, ZFYVE26, COL18A1, NDUFS3, EXD1, CAST, CTBP1, BEST1, JADE3,
EPB41L4A, APAF1, MARS2, KLHDC3, XCR1, PDPN, LMO4, RWDD3, TTLL5, DYDC2, AASS, TMEM145, MTREX, SLC35B1, BEND6, KHDRBS2, ZNF566, FGF13, POLH, KCNC2, SPATC1L, RFTN2, CXCL6, ZDHHC5, GRM2,
TMEM97, KRT32, BCL2L2, CD82, USP35, POP4, LRRC71, RDH16, CASKIN1, CATSPER2, SYBU, TMEM25, RGS5, BACE1, CHGB, TMEM150C, RSAD2, PRPSAP1, TENT5D, CIB2, MOCS3, ACO2, STMN2, SEMA4A, SPTLC2,
FGF16, INTS8, TARS1, ADRM1, KLHDC10, SNAPC3, INSIG1, KIF5A, ZBTB41, PCDHGC4, SLC13A2, OR10S1, GLS, CCDC157, MAPK11, AKAP13, SLC6A17, VIT, ADAMTSL2, PRDM6, CCNT2, TSPAN14, LIMK1, ADAM30, ARHGAP5,
FBXO17, ASTN2, UBE2J1, PLA2G12A, ABHD8, LY75, SYNJ1, DECR2, ELOVL7, GNS, PIGH, TPD52, RAB4B, MAEA, TRPC4AP, TUBA3E, HSD11B1, ADGRG1, C14orf93, ZMAT4, KCP, TAFAZZIN, DNM1, FAM234A, CNN3,
STX3, GLB1, LHFPL6, RHOA, PPM1A, SMAD7, RDH14, GPR183, CADM3, SYCE1, CNNM2, NCKIPSD, ADCY8, SLC17A5, ELP1, C21orf91, OLFM1, MICALL1, LIG3, BICDL1, ADAM9, PDGFRA, TFF3, NOL10, LY6G5B,
POLR2A, FLT1, TYW2, GGA3, DIP2A, CACNG1, CEP170B, ZNF395, UMPS, RBM15B, THEM4, HSPBP1, MRPL22, NRN1, MAP7D2, LMTK1, MAPK13, PRPF40B, NME2, KLHDC2, HOXA5, LY6E, TAB3, PCYOX1, BRDT,
ADAMTS2, IPO5, FBXL17, CHRD, HK1, HTRA2, DLAT, HSP90B1, YPEL4, RING1, COL5A3, NUDT14, ACOT4, SCAND1, TRPV4, NTF4, CDK6, ABRA, CDH22, SMCO1, IQSEC1, NME5, SAT2, PLA2G7, CTNND1,
SEPTIN2, LMNTD2, IGSF5, OS9, AMN, STK25, PUS7L, SGPL1, NDNF, FAM217A, GPAT3, TMEM229A, KIAA0930, ABLIM1, ZMAT2, TMEM190, IFT54, WDR41, ATAD2B, HAS2, CCDC154, USP25, ARL8B, JRKL, TAF1,
HOXD4, SQLE, IFI35, FZD10, POPDC3, MAGED1, FLVCR2, DNAJC6, RIDA, RPS6KA1, MAST1, FGF23, POLR1F, IQCJ, IGFBP5, ZDHHC21, JAM3, NDOR1, SLC8A1, MED12L, NFIX, SLC22A4, MEDAG, CKLF, RNF6,
PTCRA, NFATC2IP, CEP63, SBNO1, SLC40A1, RHBDD1, PI4K2A, HES1, EGFLAM, ZP2, RELL1, NAP1L4, PSMA8, YWHAH, SRL, PPP1R9B, NEDD9, NUDT7, RHBDL2, NR5A1, CYP4F2, WNT5B, ZNF846, DMAP1, QNG1,
RPS10, PTDSS1, PAQR8, GBE1, CRX, DAP, WDR77, CLDN9, POLR2F, SRP54, CDK5RAP2, MYD88, USP22, BLOC1S1, TAF9B, TAGLN3, TBKBP1, ZNF519, PFN2, GINS1, KANSL1, ADIPOR2, MAFK, FNDC8, PPP2R1A,
WWOX, GRM8, FBXL5, IFNGR2, SPARCL1, FOSL1, CCDC32, SLC11A1, TLE6, ETS1, ANO10, FXYD7, PRKN, SETD5, SPCS2, AIF1, STRBP, RND3, FEZ1, TMEM39A, RPL4, PCID2, ATF7, EBF3, OPTN,
ENDOG, CXCL3, TFAP2E, ADORA3, CNGB3, PTER, WNT7B, C12orf71, REST, EMP1, ARL5B, MTRR, PSMC1, NDE1, HDDC2, AKAP8L, GLB1L3, SNAPC4, TRIM66, PLCL1, AXDND1, PAX7, MRPL39, KLHL14, AGRP,
NXPE2, ZFP91, VASH2, PAM16, SPATA7, ANKRD22, ZNF655, ATP6V0A1, GPR179, FGFR2, MORC2, RPL15, SPAG5, UHMK1, OR51I2, MAP3K14, SERPINB12, CCR6, SIN3B, FASN, TUBAL3, CCDC80, S1PR3, SNX31, COX6B1,
PTGER2, COX7B, MED19, KIF5B, TPMT, EVA1C, ESR1, BIRC6, FGGY, DHDDS, PKD2L1, GFI1B, DENND2B, NCALD, ADAM15, HOXB8, UTP14A, NDUFC1, SHPRH, EPHB3, SREBF1, CD300LF, COG7, GRID2IP, VIPR2,
MTA3, CD63, OTOS, DNAJC27, CLSTN2, CAMK1, HGH1, PAF1, GALNT17, VAMP2, GLRB, RTKN2, TMEM138, DNAJC3, TMEM108, RRAS2, UBQLN1, TNNT2, STAT6, GTPBP8, SNRPN, CDAN1, MIF, CSF1, OTOA,
ADPRH, RXYLT1, SPATA21, EHMT2, ANKRD34C, CENPU, ZBTB14, ZNF567, ETFA, FOXA2, TIE1, CEP15, SLC39A9, MYBPC1, CNR2, ETFB, RASSF6, VAMP3, CLPP, FTMT, ATE1, PAQR6, FDX1, LAMTOR2, IHO1,
TEDDM1, LYNX1, A4GALT, HOXD8, ALDH3A1, IBA57, PPIG, SEC24D, NCCRP1, KLRB1, SLC12A2, CCT6A, UQCR10, NUP133, TULP4, NFASC, CEP68, DBX1, NFE2L1, CABLES1, NTM, RNF224, SLC38A12, PRDX1, TFRC,
SPMIP9, PPARG, RPL28, MRPL45, SFN, XBP1, CRB1, BSCL2, HSPD1, ALDH7A1, GATAD1, EPHB6, VEPH1, DNER, EPS8L3, IFT46, CFAP221, KIF15, ALDOB, NPR2, TPI1, DOK4, F11R, CDC16, SCHIP1,
APP, RAB31, SLC2A6, STARD7, CXCL2, ZFP90, TRPV1, NAV1, PKP3, CNRIP1, OTOP2, CTPS1, TNRC6A, ZFTA, GPRC5C, TRAPPC3, TC2N, ATAD3A, FEZ2, VAMP5, RAD51, INHBB, SSNA1, MATN3, TNPO3,
ODAM, GPR176, TECR, ITCH, RASA4, XRRA1, MPC2, USF3, HIPK2, ALDH4A1, TSSK1B, ERP29, PPARD, SIRT2, IQCK, UNC5B, C1orf56, GABRP, CCP110, GABRG2, ACTG1, CDC25B, PREB, TRMU, CPT1A,
SHC4, ARL9, NOD1, TSC22D3, VSNL1, ABCA9, CNTN4, LRP8, PSME3, INTS11, NCOR2, RUVBL2, NECTIN3, NUDT18, DNAJC9, RTTN, NKAIN2, SLC26A1, RIMKLB, EBF1, EIF3K, NMRK1, CPD, MTAP, CPEB1,
GOLGA1, PROX1, IL36A, SPHKAP, KNDC1, RIMS4, DAND5, WIPI2, ADAMTS16, CTIF, LAMP1, RNF10, FZD4, MUTYH, CCDC61, PSMB4, FAM8A1, GRIA4, MKRN2OS, AQP11, SLIT2, POLR2M, EIF4A2, DKK3, NR3C2,
PCDHB11, GSC2, RIC3, BCAS1, PSMB2, SEPTIN9, CTSV, MAP1LC3A, HMBOX1, RAPH1, KPNA1, TEAD2, RPL10, DGKQ, GDPD4, ZFP82, RAB33B, KCNA2, ITPK1, TNFRSF13C, TMED3, IL11RA, TBC1D24, HCN4, CCDC191

Gene list: corticoid layer of TuPal
